Gene set: Lef1
Organism: Mus musculus (genes given as human orthologs)
Source: Harmonizome dataset JASPAR Predicted Mouse Transcription Factor Targets 2025
Set type: transcription factor
Association: target gene-transcription factor associations predicted using known transcription factor binding site motifs
Measurement: association by computational motif search
lymphoid enhancer-binding factor 1. This gene encodes a transcription factor belonging to a family of proteins that share homology with the high mobility group protein-1. The protein encoded by this gene can bind to a functionally important site in the T-cell receptor-alpha enhancer, thereby conferring maximal enhancer activity. This transcription factor is involved in the Wnt signaling pathway, and it may function in hair cell differentiation and follicle morphogenesis. Mutations in this gene have been found in somatic sebaceous tumors. This gene has also been linked to other cancers, including androgen-independent prostate cancer. Alternative splicing results in multiple transcript variants. [provided by RefSeq, Oct 2009] (NCBI Entrez Gene Database, 51176)
Link: https://ncbi.nlm.nih.gov/gene/16842

Genes (2500):
SYCP3, SPIN2B, PRAMEF7, VN1R5, ALYREF, PRL, ZNF34, H2AL3, OR8K3, RBMY1D, CWC22, OR5B3, MRGPRX1, DEFA6, OR4A16, CDC5L, OR4C15, OR8G5, SSX4B, OR5P2, MSANTD5, EIF1AY, IFNA7, GBP6, FBXW12,
KRTAP4-3, ZNF429, KRTAP4-5, OR14C36, CD300LF, OR2AG2, FAM9B, SERPINA3, CYP4F8, MAGEA10, CSTA, HSD3B1, CYP3A5, SPOP, SULT2A1, POTEA, TAS2R14, CD209, OR5AN1, KLK1, ZNF845, KLRC1, PRSS2, SPATA31F1, KLRB1,
S100A9, TRIM5, OR5H15, LPA, REG1B, OR8H3, LOC107987479, MAGEB6, OR2H1, NLRP4, ZNF780A, SENP2, TRIM6-TRIM34, VN1R4, H2BC13, NAT8, GAPDH, SERPINB9, ADAM20, CLEC4C, LILRB5, SLFN11, OR8B12, OAS1, APOL3,
RDH16, OR7G2, OR5K3, ZNF233, GZMB, PCDHB5, CLEC2D, CES1, TCL1B, OR4L1, OR4X2, SH3BGRL, OR4C11, TAS2R10, OR2A14, CXCL10, SLCO1A2, SEMG2, OR4K15, TRIM43B, CSRNP3, CD200R1, FAM90A19, KHDC1L, C1S,
OR10A3, OR7E24, OR10W1, KRTAP10-11, CES2, HAVCR1, OR56A3, OR5K2, PNKD, AOC1, OR5M11, OR7G1, OR5AL1, CLDN34, PARVG, OR6C1, RPLP1, PM20D1, FPR2, ASCL4, CYP2A7, LRIF1, DMRTA1, KRTAP3-3, BCO1,
OR2T5, MRPL40, OR4C16, CLCA4, H4C15, TPH2, OR10AG1, OR4D10, SEC24D, CNNM2, OR5T2, MRNIP, SIRPB1, ACOT1, MPZ, LY6S, NLRP9, OR10X1, SP5, TAGAP, KLF18, ZNF561, OR10H2, OR6C6, PLAT,
CHIA, IRGM, CCBE1, CSF2RB, TRMT13, PRAF2, UBL4A, OR7D4, HBE1, CHCHD4, AKR1B10, PPP1R17, CNRIP1, RCAN1, OR5D18, TAF9, OR10G2, RGS3, C1R, OR14A2, RNF113A, TSHB, CRISP3, OR4B1, TP53RK,
OR5B12, ZNF724, DEFB105B, NIPSNAP3A, PRNP, AKAP14, CYP4F12, OR8D1, CBR4, TMEM45A, AADACL4, DCUN1D1, TMPRSS7, COG2, UBAP1, DSG1, ODAM, OR5AC2, PABPC3, PPP1R2B, PRSS56, H2AC4, SPTLC3, TFPI2, IL22RA1,
LRRC31, DYNLT1, OR5T3, PRKD2, RBM8A, UNC93B1, HEMGN, SMIM40, LGSN, CDH15, MICA, EXOC6, KRTAP13-2, PKMYT1, ADCY10, PPP4R3C, PRKCQ, CIMAP2, CPAMD8, TMPRSS4, CKS1B, MCTS1, SFTPA2, COL11A1, LRRC8C-DT,
NANOS2, KLHL24, BUD23, SHOC1, CLEC10A, CTAG1B, ZNF260, CCL23, CLSTN1, SMIM18, DCAF1, S100A14, KCNE4, MAPK8IP2, CPB2, GSDMC, SKAP1, FAM170A, NYAP2, PPP1R3A, MMP16, H2BC4, NAIF1, LIPF, OR2D3,
SEPSECS, CHURC1, CHURC1-FNTB, PLPPR2, IGIP, LLPH, GJA1, FBXO34, SPAM1, IL18RAP, EIF3J, JAG1, RNASE3, DMAP1, NDN, FAM185A, MYH7B, KCNH8, TCF7L2, MTERF1, ARL2BP, DNAJC6, OR51Q1, CALML5, VTN,
NDUFA2, ARHGEF7, SULT1C3, OR6C70, TMEM14C, CLTA, FLG2, GTF2A2, STAP1, TAAR8, WDR41, ZNF12, SLC38A1, HAS3, OR4F17, CFH, SCO2, GOLGA8G, TUBB, FCMR, PEF1, RHAG, LEPROT, SERPINA1, GPR82,
UGT1A7, SLC39A12, MRI1, TDRD9, WDR25, MORC2, OTP, C5, CCDC169, SLFN12L, TCP10L, ATOSB, SNTN, IFIT3, MRPS17, ARL14, POPDC3, RB1CC1, ARHGAP18, CDCA7L, CBR1, ARPP19, MROH2A, ALPK3, PCNX4,
H1-7, APOD, CIMIP2B, LSM2, ALPK1, ERGIC1, COQ2, STX18, ANKRD34C, ZNF622, TREML2, SLC43A3, BCL2A1, TES, CHRNG, OTUB2, DNAH5, SOAT2, COL9A1, LRRTM2, OR5W2, SEL1L2, NID1, OR2T35, ABCC2,
VWA5A, SYSRN, ZNF775, TIMM21, DALRD3, FANCA, NEU4, PPP2R1B, OR52A5, OR2Y1, CFAP141, KRTAP1-4, FAM168A, TBX20, SLC45A3, DUSP9, COX5B, USP21, CCL17, OR4C6, CIMAP1C, KRT6C, BOP1, RAPSN, PLCB1,
GAL3ST4, IL1RN, OR52N4, IFNB1, WNT8B, INTU, HECA, CCDC190, CXXC1, POMP, CENPF, PATL2, TERB2, CTSH, SERPINB6, GABRR1, RAET1E, WDR49, XK, MBOAT4, OMD, HSD17B14, MSGN1, PCDHB15, RD3L,
BCL2L15, HROB, LOC124905743, DHRS7, SOX15, RPS28, NDUFA7, KTN1, TAS2R13, HOXB8, SLCO2B1, GRB7, OR9Q2, SLC60A2, DNAJC10, DNAJC25, FPR1, H3C13, ITGB1BP2, NPPC, PEX11B, SYT16, TMEM217, PDZD2, TRIP10,
KRTAP27-1, GHSR, SOX6, SLCO1C1, HSH2D, TMC1, PRPSAP1, SLC4A3, STIL, DUSP12, CDRT4, TMEM218, ZNG1F, VPS33B, SLC26A3, ANKRD45, OR7A17, VPS72, PCDHGB4, SLC25A21, RAD17, INMT, HVCN1, SBK3, BPIFB1,
MPZL2, MMRN1, UNC13C, SPINK6, RBM12B, POU3F4, OR4C46, OR4C12, SLC9C2, MBOAT2, CLIP4, NME3, OR2T7, KCTD4, TEX13D, ZAP70, SLC4A8, OR8A1, SLPI, FSD1L, MERTK, CSPG4, ARID1B, SMIM8, OR2W3,
HOPX, OR2L13, UTP14C, PLA2G7, ORM2, ZFP90, OR5V1, SMIM22, GCG, IZUMO3, RNF138, MPG, FTL, RFTN2, EFHC2, ZFHX4, SMOX, MNAT1, DYNLT2B, ADORA3, TMIGD3, ISY1-RAB43, RCAN2, MTMR2, SCRN2,
OR6C76, HNRNPM, OR10G3, OR10P1, TNFRSF14, RAPGEF1, NCOA3, EFCAB9, OR51S1, SPPL2A, CCDC54, HEATR4, ITGBL1, ALDH1A1, HIF3A, GGA1, SLC36A3, OR56B2, GOLGB1, AURKA, CSTF1, SPO11, IYD, AGR2, NTNG2,
BRSK1, GSTM1, NCEH1, TMEM38B, OR2A12, VGLL1, IL17F, SLC7A13, RRP15, ZNF23, LANCL2, IFT22, SVBP, WDR17, EIF2AK3, ABCA12, OR4D6, PCLO, SEC11C, LGALS12, OR4C45, BTLA, IQCJ, PRR23B, TERF1,
TXNDC2, ADGRG4, CLCNKA, ZFP82, FITM1, MNDA, MOBP, CHORDC1, GALR2, SERTM2, DFFA, IFIT1B, SPATA31H1, HBQ1, ALKBH8, TOMM40L, CCL8, ARL6IP5, OR9I1, OR3A1, MRPL37, OR2W1, IL11RA, NPHP1, DR1,
MBD4, OR56B1, TMEM81, DLC1, GFM1, ZSCAN12, RPUSD2, ERVFRD-1, OR2AP1, CLASP1, FHL5, ABCB5, HOXA10, FLAD1, OR5M3, FLRT3, SERPINA2, CCN4, HSPE1, SOFU1, TMIGD1, GLMP, DDX46, CASP1, DPYD,
MYNN, ANTXRL, HEPACAM2, DKK4, CDHR2, MLH3, PLOD3, OR51I1, GSDMD, S100A2, PIGO, CFB, RBM25, SENP7, PRR18, PGLYRP1, ARB2A, CD163, CBY3, SPATS2, OR10C1, SPATA9, BUB3, PCDHGA1, GCNT4,
IGFBP1, ZKSCAN1, AQP12B, DIS3L, URM1, PRSS57, OR6B3, SELENOT, SERPINB1, HNRNPF, CFAP61, DSTN, AMBRA1, OR52P1, ABCF1, CNTN6, FAM114A1, SPATA6L, SLIT3, GRIA3, CNOT11, RBP4, SOCS6, ACOT6, ACSS3,
FBXW9, TRIM13, PGLYRP2, ARHGEF12, RAVER2, CD47, SOD3, FAM124B, FBXO15, FAM110A, TOR1B, LCE5A, CRLS1, CCR6, MOCS1, HOXC10, LENEP, N4BP2L1, NSD3, CD63, ADRA2C, PNMA6F, ATAD1, DMTF1, RAB2A,
ZNF496, IFNG, PKIG, IQCF1, TEX28, BPIFA2, SPCS3, HSD17B1, TTF2, TBP, GIMAP5, IL17RC, SVOP, AMBN, CSN1S1, FGF7, STAT5A, ZG16B, PLEKHA3, TRIM33, EPX, NUDT16, CD8B2, ARHGAP10, FGL2,
TASL, MFHAS1, SLITRK1, ACCSL, ANG, SLC2A10, DYRK1B, DSCAM, ANKRD13C, MRC1, SLA2, AMIGO1, MROH7, SEMA3C, ARHGAP29, ZNF346, OR52R1, WFDC11, RNF25, TYW2, RPL23A, POPDC1, IFT57, AMELX, USP9Y,
ZNF217, SFPQ, PCDHGB1, TAS2R42, PLSCR1, NOL12, ARHGAP32, SYPL1, ERAP1, MPP3, ARMCX4, INSC, VLDLR, DNAJC7, RASL10A, CDC23, SAT2, SERPINB11, CALHM6, CENPI, CDH19, ARTN, PIKFYVE, IDI2, GML,
FAM177A1, LECT2, CDK2AP1, CXCL3, AFM, CLDN16, FKBP9, TNFAIP8L2-SCNM1, LYSMD1, LAMP2, CREB3L4, SORBS2, PIAS3, RCCD1, CST8, TPRA1, ZCCHC4, KRTAP3-1, GNRH1, AVEN, ENKUR, SLC39A8, UBQLN2, GPC2, SETX,
SPECC1L, SMIM10L1, BAAT, SHC1, SLC9A4, HTR2B, KCNN3, LGALSL, ZFP37, GBP2, POLR2F, GNAT3, MAPRE2, SLC22A2, OTOG, SLC25A11, THEM4, OR5K4, AHCYL2, TOLLIP, TMEM140, OR6C75, SFTPC, TFF3, ADGRL4,
ANKFY1, TRAP1, UBE2L5, FXYD2, FLACC1, CTPS2, PEBP4, MS4A12, FER1L6, FGF23, SPATS2L, ACTRT1, NTMT2, TM9SF4, SLITRK2, POLE4, CYP1A2, HYAL3, FSTL1, PRSS54, IFRD2, CSRP3, BTNL9, PSMA3, EIF4A3,
CCR1, KCTD11, RNGTT, ODF1, TMEM92, TXNL1, WDR7, CERS1, OR2L8, AK9, CTXN3, ST18, MYO1E, ADGRE1, ANKAR, PHEX, IL5, NMI, GPR87, CKMT1B, LY6L, IZUMO4, MOB3A, PLP1, COPS6,
KRT5, HOXD12, CDX4, RAB33A, GPR63, LZTS1, RHOG, SAMD15, SPIRE2, TERF2IP, KARS1, PEBP1, NUDT16L1, CCDC146, TRAPPC2L, CCDC160, RANBP3L, ZNF48, SEPTIN1, PALMD, IER3, ANKEF1, PXMP2, RECQL5, PDE2A,
NFATC3, CDHR3, HSF1, RNF17, ZNF366, TRHR, BBOX1, LRRC20, PGPEP1L, OR1N1, PRPH2, AMT, FAM111A, MFGE8, VBP1, DNAJB7, SPTA1, RUVBL1, PZP, DDX18, DUSP10, SRRM3, LAMC3, ZNF582, ATP9B,
F8A1, KIF4B, PRSS37, TBATA, SLC29A2, SERPINE3, AMDHD2, LMAN1L, NQO2, ERICH6, CDKN2C, REP15, ZKSCAN8, SNRPN, HRH4, ROPN1, OR7G3, OR52E6, LRRC10, PATE1, UNC93A, TMEM26, F13B, RRN3, CYP4B1,
SLC43A1, SRRM5, FMN2, VWA8, TMUB1, ATP13A4, BAG3, TINAG, HAX1, GNB1L, CDCA2, KCTD9, MBD1, PTPN13, STON1-GTF2A1L, TAL1, LRIG3, PSMD1, HDAC9, LIPT2, KRT20, KCNAB1, DIO2, KIFAP3, TMOD4,
PGBD5, PHF11, PLSCR4, SHANK2, PCARE, KIDINS220, CCM2, MFN1, SLC9C1, GRM6, CCR2, DEFB107A, PTPN5, CLEC4D, TSTD1, DDX56, FAM117A, SEC61A1, EP300, OR51F1, OR10Q1, ACSM2B, HSD11B1, GOLT1A, ARF4,
ZNF207, STYX, LRIT3, CCR5, ODAPH, UCHL1, SLC9A1, MRPL41, TMTC4, AKR1E2, ZC4H2, ADGB, CSTL1, SRGAP1, GZMA, SLC44A2, PRICKLE3, FABP2, PLPP5, CCDC184, GPAM, SLC4A10, CYB5R5, ERMAP, PITPNA,
AGAP2, CCDC50, RLIG1, ATOH1, PLA2G4C, C1QTNF5, SRC, TLN2, INTS4, CLEC7A, INHBE, ASB16, CCDC17, ALG3, NR2C2AP, EEF1AKMT4, IGBP1, LCN6, OR8B3, HAT1, MID2, STPG4, SH2D1A, DNTTIP2, CABCOCO1,
LMBR1, LDHA, SSBP3, DEUP1, SPOCK2, RNF34, MTO1, TMEM86A, AP1G1, LRRC71, OR52I1, OSGIN2, IL36B, CYB5R4, AXIN2, SLC37A4, ALPK2, CRTAC1, OR4D2, RWDD2A, UNC13B, SEC16B, IDH1, OR52E2, OR10H3,
OPRL1, IL22RA2, LOC112694756, GDAP2, WDR3, CLVS1, POPDC2, PNPLA6, KIF21B, FER, YIPF2, PYCR3, TIMM29, GFM2, NSA2, ZNF446, TLCD4, OC90, ARL8A, YY1AP1, SYT12, CORO1B, ADGRF1, RTL8C, CCDC196,
S100G, ZKSCAN7, SPPL2B, LSM7, MYD88, CAPSL, CRY2, HAUS5, SMARCA4, KISS1, OR5D16, GRK6, CLEC5A, CLDN17, SPATA17, COASY, SUN5, LY96, SLC22A9, GPR33, TTC27, CMSS1, ADGRF4, SPG7, ZNF385B,
DEF8, KRTAP13-3, NOCT, SPINT4, KRR1, NSUN3, IFT52, RNF168, XAB2, DHCR7, ACMSD, SULT1E1, PNPT1, SYN3, RIT2, CTBS, SBDS, ETS1, PPID, SOCS4, PDYN, NANOS1, SLCO1B1, HPS1, FUT8,
OR6F1, SGF29, NHLRC1, SPEM2, HMGB4, PCDHGA6, TFRC, GAP43, GPATCH2L, MEGF10, MYO1A, ARHGEF28, ATG4A, ETV6, ASB4, LGI4, WDR89, TRIM60, KLHL30, ECM2, SLC6A5, APOM, RPS19BP1, DGKB, MAGEB2,
H1-1, SULF1, COX17, GUCY2F, LINGO2, LEFTY1, GNAT2, SH2D1B, MS4A6A, MIPEP, SLC66A2, SMARCAD1, HLA-DOA, SERPINE1, LIM2, PCDHB16, DNAAF6, SMIM43, OBP2B, GSDMA, ACKR4, CCDC60, OR52B4, ENKD1, TTR,
BRI3BP, AGBL1, DEFB132, F13A1, TH, IL23A, OR10A2, AP1M2, OR51B6, NRAS, ATAD2B, SACK1G, CNGA3, LSAMP, GTF2B, CYCS, OR51E2, OR51C1, RPEL1, CA1, SPINK4, SNRPE, ARL14EPL, PRDM1, GYPE,
OR2AJ1, RINT1, GAL3ST3, VPS25, CCNB2, BOLA3, MBNL1, FMNL2, TFAP2B, MLF1, AQP4, ATP6V0A1, MINDY4B, AGXT, TAS2R38, ERAS, CDK10, KNG1, TMEM200C, MARVELD3, GLOD4, MRM3, CHIT1, RAB3A, MTMR11,
FABP4, GRB14, PMCH, AREG, ARCN1, TBX19, SCG2, LYPD3, CYP4F2, CCDC178, IL13RA2, ASTN1, COL5A2, OR51L1, UBE2S, RPTOR, LYZ, MGST2, CPNE4, POU2AF1, IL22, PSTK, OR4F15, FOLH1, SACS,
CS, TRAT1, TAS2R46, CAPZA1, TRIM24, SLC6A8, PLPBP, ADAD2, OLFM4, GBP4, FAIM2, AGFG2, TMPRSS15, DHX36, REEP2, CD44, OR2T8, ENOX1, SFRP4, TM4SF4, ITGA7, GALNT12, ARG2, KLHL20, GKN1,
RFPL4B, SERPINI2, MSRB2, MED27, PPP4R3B, BMX, BGLAP, GARIN2, PRDM5, TP63, KIR2DL4, GRAMD2B, CCDC8, FTSJ1, NDUFA12, KCTD19, HLA-DOB, VPS8, CATSPERB, CELF6, WARS1, FGD1, NETO1, CD1D, SNW1,
CCT8L2, CRADD, ECI2, OR8G3, CD300C, PCGF3, EHBP1, ZNF644, TYW1, ZBTB22, TAPBP, CUZD1, CD55, LRRC51, ANKRD49, MRE11, OR2A1, VPS50, LCN12, TLK2, LAD1, RETNLB, GPX1, FAM161B, ANKRD31,
MTRFR, CPNE1, CABYR, TTYH2, AGMAT, TRIM17, H2AC25, H2BC26, AKT2, GHRHR, VPS4A, SLC25A15, WDR55, KIAA1210, TCAIM, M6PR, PPY, SEPTIN14, DNAJA1, CRNKL1, POU1F1, CBARP, ANKRD37, TPRG1, PBK,
DTWD2, TOMM22, AGFG1, AP1M1, IL23R, SLC38A9, OR2V1, CAMK1G, AOX1, GRXCR1, BLOC1S2, NSUN5, CD300LB, MCM7, FILIP1L, SLC27A6, SLC12A3, CATSPERH, SEC14L3, UMODL1, UQCR10, RMC1, TGM4, TAC4, NDUFS6,
MRPL36, DPPA2, SPACDR, GAB2, ADCY8, TRPV3, ARSA, TAF1B, IMPG1, HSPB1, SLC34A1, IL20, CA14, SYNGR2, PALM, PARP6, GPD1, PCDHB4, NID2, NPDC1, SPATA32, TIGD2, GCSAM, ZNF536, KRTAP4-12,
SCN10A, PROK1, EIF3G, APEX2, ANKS6, EXOC6B, ZMYND19, SLC25A44, TCAF2, LRRC26, DEFB123, PRSS21, APCS, HINT3, PLA2G5, CYP21A2, CLDND1, PSMA7, DPH5, GPX2, BTN2A2, SYNPO, AAR2, NR0B1, PRIM1,
ANGPTL3, HP1BP3, INSYN1, GPR55, GINS3, CFAP95, CLNK, ABCA13, JAKMIP1, TNKS2, ESAM, OSER1, CFAP20DC, SUPT20H, NUMBL, GABRP, LRGUK, GNG5B, BBS2, CTSE, BIRC7, ALKAL1, HOXD8, FABP6, ARPC1B,
TCOF1, EDN3, IRF6, GMNN, ECI1, BFAR, DHRS4L2, CLEC3B, FETUB, PTPRE, ERMARD, DYNLT2, REST, KLHL38, SLAMF7, SERPINB8, NME5, PAX6, SMG9, HOXA11, HAO2, GLYATL3, ERH, CDH17, LAMA2,
A4GNT, MPDU1, RBBP8, MAPKAP1, AQR, MYL3, CDKN2AIP, TNFSF18, FCGR2C, ARFGEF3, BCO2, VWA3A, SDHD, TIMM8B, ZSCAN2, ACTL9, IL17RD, CNTF, NOBOX, ATF7IP, DUSP22, ING4, ATG14, ZNHIT3, LMCD1,
NR5A2, SYCN, SIX6, BNIP1, BATF3, GNG3, LRRTM4, SLC30A10, PSMC3IP, TSPAN5, PHLPP2, ATP5F1B, SLC26A6, GGACT, GMPS, OR8D2, CCDC198, BHMT, CAND2, REXO2, PDGFA, USP32, RAB43, SRSF1, GTF2H3,
POLR1E, EIF2B1, SLC22A8, SAMM50, OPCML, RALB, OLFM3, CCDC192, PUDP, PLAC1, IAPP, TET1, CDC37L1, PLAC8L1, STAP2, PGC, HOXB2, RNF122, RTEL1, USP50, IL12RB2, OR4A15, OR51M1, VRK3, SPMAP2L,
RAP1A, GALP, BMP15, CLEC18C, PLEKHG3, DDIT4L, MYBBP1A, ZFP30, TJP3, DUX4, OTC, HNRNPH1, RLN1, OGN, CPPED1, KLHL34, GDAP1, CCDC87, CCS, DPM3, TBPL2, CORO1A, BRMS1L, APOLD1, YJU2,
HSF4, H2AX, COPS4, H2AB2, AMACR, UCMA, HSD3B7, ABCA4, ACTR5, UGT1A3, MYO3A, UPK3B, LARS1, TAGLN, EMP3, BBC3, CD300E, ZNF513, CELA3A, TRIM14, ZBED3, PPP1R9B, CEP192, SUV39H1, DCK,
MSANTD4, PCDH8, TDO2, XCL1, RPS9, GRM5, TOR2A, SCML2, RNF167, DHX16, FHIT, CBLN2, CARNMT1, UBXN1, MPLKIP, BIRC3, PIAS1, CNGB1, GRIN3B, MAPRE3, MDM4, STRADA, PKD2L2, MYBPC2, GTF2E2,
KLC1, GJB1, LDHC, AMIGO2, PCED1B, EPPK1, TXNDC15, LRRC19, FANCI, HID1, MAP1S, ENTHD1, DISP3, TTLL4, C1QL4, LRAT, MT4, GNE, TEKTL1, UPK3BL1, OR4D11, RAB4A-AS1, TMEM74B, WDHD1, ACVR1C,
MIER3, CCDC28A, CDH20, FANCB, EIF1AX, TEX22, GSK3A, MMP15, JTB, NOLC1, SAMD13, FAM50A, BCAS1, SCARF2, SLC2A12, FHL2, NME8, RNF213, NOP16, ZNF44, KAZALD1, LCP2, OSBPL7, IFT56, LARP4,
RUNX3, SDHB, DLX1, LIME1, PAM16, CD320, RYK, STX8, GJA10, PANX3, GPR149, ZCCHC7, CSMD3, PSME3, EED, IMPA1, NADK2, IGSF8, ITGB6, UNC45B, P2RY13, FOXD3, CD40, EIF3F, AK2,
VPREB3, GSTCD, MPHOSPH6, ATXN1L, ZSWIM1, ADGRA2, SLC51B, ENPP7, SCARA3, SPART, TMEM33, SLCO6A1, GABRE, SOX30, CD6, PJA1, CHD9NB, MAB21L1, PCCA, PFKM, CRB2, CHL1, ZNF185, CROCC2, TXNDC8,
RSL1D1, ANKUB1, MYCBPAP, SOS1, SQSTM1, UMPS, FRAS1, ACE2, MGAT4B, FGFBP1, CA10, CPNE3, PLAC9, TREML4, URI1, SEC13, GPAT2, SLFN14, ELP3, DHX32, NDUFS5, SRP68, PXDN, PITX2, RSPH4A,
KRT85, GALNTL5, DUOXA1, CEP55, MAP3K19, RABGGTB, RNPS1, CRB1, KLRG1, OR4A47, SERPINF1, OSGEPL1, PDZK1IP1, SESN3, CYYR1, HIGD2A, PSMB1, PDHA2, SPINK9, GABRD, MARCO, ABRA, UNC79, SACK1F, PSMF1,
CWF19L2, MCHR1, DAPK1, CIMIP4, PRELID2, FYTTD1, RUBCN, ACTL7A, SMIM44, NTRK2, DRC5, GLMN, CTXN1, NAB2, OCA2, OR52M1, ARFGAP1, C8G, SLC35E2B, GTSF1, SELENOP, STK36, TNP1, CST9L, TCEAL8,
GTF2H4, CIROP, DNAJB14, BEND2, PKM, INSM1, RNASE12, RHOBTB1, PNPLA7, FREM1, SEMA7A, LARP6, ADAMTS6, CRNN, GP9, POC1B, SLC6A12, GALNT18, AK7, ERICH4, ZMYND8, GNGT2, ABCG1, F12, SMPX,
TMSB4Y, F2RL3, CMBL, EFCAB10, C1QTNF2, CALML4, COL4A6, ANXA8L1, SLC48A1, OR2T1, B4GALNT1, TMPRSS11D, CLEC12A, RECK, KRT14, C4A, KLF6, SGK3, WDR33, BBS7, EFCAB5, RIMBP2, GJE1, RAP1GAP2, AIM2,
ICAM2, TTI1, TCEAL6, MRPL3, CXCL9, AIMP2, POLR3A, CD96, MMP19, GPLD1, FAM162B, ENTPD7, GEMIN8, B4GALT3, LRMDA, ITGA2, SLC17A4, FDX1, HERC6, WASH8P, TSR3, OSBP2, KRTAP4-1, GNPTG, TRPC7,
ADGRL2, STOML3, HACE1, IARS2, CATSPERE, WASL-DT, STX7, SLC13A1, OR5F1, METTL18, HAL, ALOXE3, EIF1, SLC6A2, SERPINB13, NECTIN4, SPMIP3, CELA2A, MYO5C, SHOC2, MMP12, SLC16A4, BICDL2, PDHX, APIP,
CYBA, BORCS5, CLRN3, C1QTNF7, PPIL2, TOPORS, DNAL4, TBC1D8B, KCNJ15, NUBP2, KIAA1143, OCSTAMP, EXOG, PFAS, OR13C3, CWC25, PRODH2, KLHL17, RAD21L1, WFDC3, MACC1, DNTTIP1, SALL2, ADGRG2, TNP2,
GSG1, HEY2, RNASET2, ARHGEF26, CLEC6A, UBE2E3, FBXW2, POT1, NDUFB1, ROBO4, KLKB1, ENPEP, ACSL5, LPIN1, RIPK3, DCTD, CFAP70, METRNL, GCC2, CPB1, MS4A18, ABHD14A, ABHD14B, CENPU, ACTR2,
MED12, TMEM42, NRP2, ZNF276, SKIDA1, GPX8, DNAI2, ST3GAL3, MGST1, IFT70B, MITF, HDAC6, KRT2, PAX1, CLUH, BRD7, KCNU1, TRPV1, NECTIN3, DDX60, ANXA2, TBC1D1, HTR1B, FAM120C, RPRD1B,
SPAG6, RMDN2, COL25A1, EIF3L, SHISA3, C1QB, CCL5, RDH8, TRAK1, SCPEP1, CCDC34, PLEKHA4, ACIN1, SPATA21, VSTM5, PCDH10, SDR9C7, OR5D14, SNRPA1, NPM2, NAALADL1, TULP2, DTX2, PRR15, EIF4EBP3,
RGS4, RTKN2, MAT1A, ABCB1, PIN4, PRPS1L1, CCDC125, TMEM64, OR11L1, RBM22, ZDHHC3, MTM1, EXOSC7, MALSU1, HSPB9, TMEM175, GAK, B4GALT4, TSNAX-DT, COPS8, CTC1, ACADVL, MAP1LC3A, GABRG2, HAS2,
EIF2B5, PSMB6, SKA1, MATN4, BRPF3, GCM1, CMYA5, ARPC2, USP11, OR2B6, CX3CR1, DHODH, ZWINT, TMCC2, ANGPTL7, SLC22A13, EFR3A, OR9G4, FYB1, CCDC179, APOC2, SLC25A24, SPMIP10, CCDC89, RAB34,
EPHA2, SEC23IP, GPN3, TAF9B, HMGA1, TKTL1, ST8SIA3, UNC119, ESPNL, KATNA1, EGFL7, ITGA1, ALG14, SNX15, ALDH4A1, CHRNA6, ASCC1, ARMC7, PPP6R2, CPEB4, APOBR, PNLIPRP1, PHGDH, CPA4, GCC1,
TMEM74, TIRAP, PAK1IP1, SH3GL2, SYT10, PARD3, MOGAT2, TRIM62, GPS2, CES5A, PGM3, TCEA3, NR2F2, GPR183, PPT2, SUCLA2, CFHR1, PAK4, ASTL, AKAP5, OR10G9, POFUT4, ACRBP, SLC6A9, CDY2A,
SNRPC, COPE, ANKRD33, OR9Q1, MBD3L5, CD24, MAMLD1, RPP38, FAM186A, DENND6A, JMJD4, VPS9D1, USH1C, MEFV, ZNF474, NKX2-8, UGT2A2, TTPA, THNSL1, DAB2, AP3B2, CALR, OR51G1, MYH1, ARX,
FBXO43, CD52, FGF3, L1CAM, KCNK15, SLC5A11, ZNF180, AGA, NUDT7, AHDC1, PHOX2B, PRMT2, CASS4, NDOR1, ELMO3, ESS2, RAB5C, ITPKA, TFF2, PCDHGA12, SAXO6, TMEM236, SRPRB, AMBP, LEF1,
MS4A7, MEIOB, DCHS1, RDH12, GNAI3, RPF1, FBLL1, ST6GALNAC1, DIAPH2, PRSS12, COQ3, FAM216B, OR7C2, SMYD4, POLR1A, CYB561, MGAT4C, ART5, TTC29, RXFP2, HSD17B13, NDUFA5, CAPNS1, ASB15, ENPP6,
PSME2, MRPL24, ASGR1, LRRC58, CNTN3, MDFIC2, MRPS18A, PCDHB9, ABHD12B, BARX2, CD69, DCST2, RDH14, GASK1B, WDR19, NRXN3, NTRK3, RPL7L1, ZC3H12D, HS3ST1, TRIM22, CYSRT1, MLANA, ZNF212, NOXRED1,
IL36G, XIRP2, OR1J4, PRDM10, VGLL2, FAAP24, TNFRSF1B, TRIM10, CLDN20, SAPCD1, MARCHF1, CFAP91, PARS2, EXOSC4, FAM151A, CNOT3, ITK, ETHE1, ATP7B, MAB21L3, ALG11, ZNF575, ABCA6, RAD51C, TGFA,
B3GALT1, TLX1, PCDHA11, TCP1, BLZF1, TNFRSF18, PALS1, SLC38A8, DNAJC22, ZNF850, LGALS7B, AMOTL2, KIF18B, EGFR, SEMA3E, BAHD1, PCGF1, SOAT1, PCNX1, DDX28, RNF215, LDHAL6B, MS4A8, MSH4, AJM1,
PRKAR1A, HTRA1, CPLANE2, TMEM71, VWC2L, GOLGA8B, DKK1, NLRC4, PLOD2, TBCCD1, AHSP, DNAJB11, TRIM27, NEDD4L, SPICE1, SERPINB12, TBX22, SMPDL3A, GSPT2, FASLG, KRT19, PPP1R35, PCDHGA10, CHST11, BDP1,
SCAP, SHISA2, IFNGR1, CFAP92, GALNS, ONECUT2, CCDC83, COX16, DEPDC7, PIM2, BCDIN3D, PEX26, RBM4, MIDN, RPAP3, DDX59-AS1, RGS18, CEACAM19, UTS2, TTC28, MX1, TEK, UTS2B, MAN1B1, ADAMTS9,
CERS6, PPFIA2, HDGFL2, CMKLR1, ERP27, DRGX, FOCAD, SNAPC3, PREX2, COL20A1, HABP4, SLC18A2, LRRN1, RASL11B, TM2D3, CCDC97, INSYN2B, KRTAP11-1, FKBP14, POLE, LMLN, TNIP3, ACOT9, RPLP2, DNMT3B,
BLOC1S4, RASSF10, CDH11, RND3, CIMAP3, COMMD10, TNFRSF9, PARK7, KCNV2, DCBLD1, TRIM61, CHD1, TM4SF20, FGFR4, ST3GAL5, IGFBP5, ZER1, FLII, TCF20, KIF1C-AS1, GLIPR1L1, OR2K2, EEF1G, GAS7, MFSD12,
SAP30BP, PLK4, HSD17B6, DCP1B, ENPP3, NUP42, NDUFA11, VMAC, LAMP5, ZNF280B, DNAAF3, CDH13, CLRN2, PNLDC1, ITGB1, AZGP1, SHFL, TMED9, CLK4, TMEM70, LIPN, COPA, SLC9A2, ADH7, RBM24,
PTDSS2, PAQR3, TTC9, ARL5B, ADRM1, TEX55, SPA17, CHCHD5, HPSE2, FGF14, PRMT9, WSCD2, MIOX, SPRED2, SCAF1, SLC9A7, IRAK2, DYDC2, SARAF, WDR4, NDUFV3, VMP1, DCP2, ZNF274, PTRH2,
ATP12A, MRPS27, PTCD2, LRATD2, TESC, HSD17B10, SERPINE2, NLRP14, PIWIL2, PROC, DOLPP1, VSIG10, RGS11, GOLGA7B, KIAA0586, OMG, PRPF8, LTBP3, SWSAP1, NINJ1, UPB1, SCG5, PIGT, PABPC4, PHAF1,
COPS2, IDO2, RGS8, CARD6, UBLCP1, MIIP, ATP13A1, ASIC5, GCHFR, FAN1, DAPP1, ECEL1, E2F4, TRDN, GALM, SETD7, CD151, NXPE2, XKR9, DGLUCY, LOC390937, RAG1, IFTAP, KLHL7, ADCK2,
KEL, MLXIPL, SNX11, PITX1, PSRC1, IL24, GUCA2B, GLYAT, IGSF6, MYEF2, CRHBP, NWD1, FSCN3, IRAG2, MRPL39, FBN1, EZH2, BRCC3, SLC35A2, SLC25A41, TMEM182, GDNF, SLC6A20, PRR9, H1-5,
LINC02560, ZNRF1, KPNA2, TRIM55, PIMREG, NPHP4, KLK13, ANAPC4, ZNF786, PPP1R10, FHIP2A, ARHGDIB, CYBRD1, KLK14, CPLX4, TPM3, DNAH7, CAPN8, PCMTD1, FGD5, MACROH2A1, TCTN2, GPR22, CDC34, GMPR
